Organism: Macaca mulatta
Source: Gene Ontology annotations
Aspect: cellular component
Evidence codes: IBA biological aspect of ancestor; IEA electronic annotation

Genes annotated directly (1):
- ABCG5 (ATP binding cassette subfamily G member 5): part of, IBA; IEA

Genes annotated directly: part of, IEA (5):
ABCB10, ABCB7, ABCB8, ABCG8, FECH

GO term: ATP-binding cassette (ABC) transporter complex
A complex for the transport of metabolites into and out of the cell, typically comprised of four domains; two membrane-associated domains and two ATP-binding domains at the intracellular face of the membrane, that form a central pore through the plasma membrane. Each of the four core domains may be encoded as a separate polypeptide or the domains can be fused in any one of a number of ways into multidomain polypeptides. In Bacteria and Archaebacteria, ABC transporters also include substrate binding proteins to bind substrate external to the cytoplasm and deliver it to the transporter.
Identifier: GO:0043190
Parent terms: is a ATPase dependent transmembrane transport complex; is a plasma membrane protein complex
